Disease: Smith-Magenis syndrome
Species: Mus musculus
Database: Rat Genome Database disease ontology annotations
Description: A chromosomal deletion syndrome that is characterized by mild-to-moderate infantile hypotonia, minor skeletal anomalies, prepubertal short stature, brachydactyly, ophthalmologic and otolaryngologic abnormalities, peripheral neuropathy, developmental delay, cognitive impairment, and behavioral abnormalities that has material basis in a 3.7-Mb interstitial deletion in chromosome 17p11.2 or sometimes by mutations in the RAI1 gene in the same region.
Identifier: DOID:0060768
Synonyms: 17p11.2 microdeletion syndrome; 17p11.2 Monosomy; Chromosome 17p11.2 Deletion Syndrome; SMCR; Smith-Magenis syndrome chromosome region; SMS
Parent terms: is a chromosomal deletion syndrome; is a Chronobiology Disorders; is a Multiple Abnormalities
Evidence codes: IAGP association of genotype and phenotype; ISO sequence orthology

Genes annotated directly (10):
- Kdm5c (lysine demethylase 5C): ISO from ClinVar PMID:27799067
- Tmem127 (transmembrane protein 127): ISO from ClinVar PMID:16266984
- Sms (spermine synthase): ISO from ClinVar PMID:25741868
- Kmt2d (lysine (K)-specific methyltransferase 2D): ISO from ClinVar PMID:27799067
- Zeb2 (zinc finger E-box binding homeobox 2): ISO from ClinVar PMID:27799067
- Map2k2 (mitogen-activated protein kinase kinase 2): ISO from ClinVar PMID:27799067
- Cc2d1a (coiled-coil and C2 domain containing 1A): ISO from ClinVar PMID:25741868
- Gldc (glycine decarboxylase): ISO from ClinVar PMID:25741868
- Rai1 (retinoic acid induced 1): IAGP from MouseDO; ISO from OMIM; ISO from ClinVar PMID:12652290; 3 more
- Jakmip1 (janus kinase and microtubule interacting protein 1): ISO from ClinVar PMID:27799067
